# peptide-N4-(N-acetyl-beta-glucosaminyl)asparagine amidase activity

Organism: Dictyostelium discoideum
Source: Gene Ontology annotations
Aspect: molecular function
Evidence codes: IBA biological aspect of ancestor; IDA direct assay

Catalysis of the reaction: 4-N-(N-acetyl-D-glucosaminyl)-protein + H2O = N-acetyl-beta-D-glucosaminylamine + peptide L-aspartate. This reaction is the hydrolysis of an N4-(acetyl-beta-D-glucosaminyl)asparagine residue in which the N-acetyl-D-glucosamine residue may be further glycosylated, to yield a (substituted) N-acetyl-beta-D-glucosaminylamine and the peptide containing an aspartic residue.

Genes annotated directly (1):
- DDB_G0268168 (hypothetical protein): enables, IDA PMID:22682495; IBA

Identifier: GO:0000224
Synonyms: PNGase
Parent terms: is a hydrolase activity, acting on carbon-nitrogen (but not peptide) bonds, in linear amides
